NPM1 (Homo sapiens): relations recorded in MSigDB transcription factor motif sets

NPM1 has its expression controlled by ARNT [PMID 15310764]; MAX [PMID 11604407]; MYC [PMID 11604407]; MYCN; NRF1; RFX1; SP1.